GO term: sterol desaturase activity
Species: Macaca mulatta
Database: Gene Ontology annotations
Description: Catalysis of the introduction of a double bond into a sterol molecule.
Identifier: GO:0070704
Parent terms: is a oxidoreductase activity, acting on paired donors, with oxidation of a pair of donors resulting in the reduction of molecular oxygen to two molecules of water
Child terms with annotated genes: C-5 sterol desaturase activity (1); delta7-sterol 5(6)-desaturase activity (1)
Aspect: molecular function
Evidence codes: IEA electronic annotation

Genes annotated directly (1):
- SC5D (sterol-C5-desaturase): enables, IEA
